Organism: Homo sapiens
Source: ChEA3 tissue library, urinary
Content: genes co-expressed with the factor in samples of this tissue

Co-expressed genes (300):
NRBF2, RHEBL1, ZNF670, KPNA4, ACTR3, SNX7, SLAIN2, CDK7, RRAS2, GTF2E1, MSANTD3, PSMD5, RAB5A, NRBP1, THOC7, RAB10, NCK1, SERPINB8, LRRC8D, ZNF281, ATG3, S100A10, SLC71A1, PSMD14, MB21D2,
MOB4, ARL8B, SNRNP27, ADK, RAC1, AP3S1, TCEA1, CHIC2, RND3, LRRC42, PDCD10, DEDD, TXNDC9, RAB1A, MMADHC, PLAA, DUSP11, AL022067.1, MAP4K4, DNAJB11, PFDN2, YES1, COQ2, RIPK2, BZW1P2,
KCNK1, METTL5, FXR1, CAP1, ABI1, FEM1C, ARF6, TGIF1, NUDCD1, PANX1, DPM1, DUSP7, RRAGC, LRRC8A, WDR53, ARPC2, HK1, TAF9, HSPE1-MOB4, RP11-49K24.6, MSL3B, SMS, KPNA3, SELENOT, CCNYL1,
RAP1GDS1, ANXA3, ACTL6A, GSK3B, DCAF13, S100A11, RP11-134F2.8, RHOA, TPM3, RALA, MAPK6, GOLT1B, S100A16, FBXO45, ZNF878, ARF4, EIF3J, RP11-717K11.2, UBAP1, UBE2D1, CHRAC1, UGP2, VRK2, SH3KBP1, GPR3,
AGFG1, SIAH2, GORAB, SERTAD2, NMNAT2, B3GNT2, CLDND1, AZIN1, SH3BGRL3, TM4SF1, ETV5, OXSR1, EIF5A2, GNA12, FTH1P23, SRP72, COQ10B, UBE2G1, TAF13, SH3GLB1, UBLCP1, TSEN15, GTF2F2, ARL4A, SS18L2,
BCL10, GPR176, ANXA2, ZFP69B, PPP3CA, CLIC1, GSKIP, ARPC5L, CAPZA1, BCAR3, ABHD5, PELI1, ELK3, PSMD2, GCC1, ABRAXAS2, ENOPH1, RP11-426L16.10, PLP2, RAB7A, PHLDA1, TENT5B, CTB-50E14.5, FXYD5, GTF2E2,
SRXN1, CD164L2, B3GNT5, ARMC1, FOXN2, ERLIN1, RNF4, AVEN, NMI, G3BP2, ABRACL, PTPN12, PPP2R2C, PTPRZ1, CIAO2A, EMBP1, AIDA, MED10, KCTD9, NXT2, PAK2, CAB39, SAP30, VCF1, HTATIP2,
C22orf42, PPP1R1C, TBK1, RAB33A, MANF, PPP3R1, GNG5, SLC25A43, RP11-550F7.1, ANXA1, MTF1, CXCL5, TUBA4A, SSR3, CAV2, EIF3FP3, RNF19B, RGS20, BZW1, ITGA6, PHC1P1, ATG5, YWHAZ, SMAGP, DNAJB5,
ARPC5, BMAL2, USP14, CDV3, NRDC, SNX24, UBE2R2, OPN3, SLC2A1, FAM222B, SH2D5, EIF2S2, DUSP12, TFG, SMAP1, PCGF1, GTF2B, ACTR2, SRP54, ARL2-SNX15, RNF6, PTP4A2, BTBD10, PLEK2, CD58,
STARD3NL, NFIL3, KLHL2, MREG, CXCL3, GLRX3, IGLON5, SNX25P1, CSNK2A2, ATP6V1E2, NSMAF, PLEKHA8P1, PABPC1L2B, SEC24A, YWHAH, RABIF, SHC1, ABHD17B, MYL12A, PPP2R5E, METAP1, FOSL1, YWHAG, TTC27, DUSP10,
CLP1, ZC3H15, CDC73, DYNC1LI1, HPS3, LRRFIP1, PSME2, CMAS, PITPNC1, NDE1, RP11-64K7.1, RAB28, PNO1, PATL1, NR1D1, POU2F2, CDK8, KLF7, LPXN, PPM1B, CTC-487M23.8, PPP1R18, FICD, FGF2, ANXA5,
ORAI1, ELL2, BLZF1, TES, MAP2K1, USP32, PSMD8P1, ATP1B3, JARID2, PLIN3, CYP2S1, NDEL1, CLDN6, NAMPTP1, LAMB3, ARPC1B, OSER1, GARS1, CMPK1, NECTIN3, PDCL, ARPC3, TSLIG3A, NLN, FKBP1B

Transcription factor: KCMF1 (potassium channel modulatory factor 1)
